GO term: diacylglycerol-dependent, calcium-independent serine/threonine kinase activity
Species: Schizosaccharomyces pombe
Database: Gene Ontology annotations
Description: Catalysis of the reaction: ATP + a protein = ADP + a phosphoprotein. This reaction is activated by diacylglycerol but not by calcium.
Identifier: GO:0004699
Synonyms: calcium-independent PKC activity; novel protein kinase C activity
Parent terms: is a diacylglycerol-dependent serine/threonine kinase activity
Aspect: molecular function
Evidence codes: EXP inferred from experiment

Genes annotated directly (1):
- pck1 (protein kinase C (PKC)-like Pck1): enables, EXP PMID:8463273
